Disease: hypomyelinating leukodystrophy 12
Species: Danio rerio
Database: Alliance of Genome Resources disease annotations
Description: A hypomyelinating leukodystrophy characterized by autosomal recessive inheritance of severely delayed or even lack of psychomotor development that becomes apparent in the first months of life, acquired microcephaly and delayed myelination that has material basis in homozygous mutation in the VPS11 gene on chromosome 11q23.
Identifier: DOID:0060796
Synonyms: HLD12; neuroaxonal dystrophy, VPS11-related
Parent terms: is a autosomal recessive disease; is a hypomyelinating leukodystrophy
Evidence codes: IEA electronic annotation; TAS traceable author statement

Associated genes (1):
- vps11 (VPS11 core subunit of CORVET and HOPS complexes): implicated, TAS (wsu1) PMID:40456507 | implicated via orthology, IEA based on PEP5 (Sce), VPS11 (Hsa)
